regulation of lysosomal membrane permeability
Rattus norvegicus, Gene Ontology annotations

Any process that modulates the frequency, rate or extent of the passage or uptake of molecules by the lysosomal membrane.

Identifier: GO:0097213
Synonyms: regulation of lysosome membrane permeability
Parent terms: is a regulation of membrane permeability
Child terms with annotated genes: positive regulation of lysosomal membrane permeability (2)
Aspect: biological process
Evidence codes: IBA biological aspect of ancestor; ISO sequence orthology; ISS sequence or structural similarity

Genes annotated directly (2):
- Laptm4b (lysosomal protein transmembrane 4 beta): involved in, ISS; IBA; ISO
- Laptm4a (lysosomal protein transmembrane 4 alpha): involved in, IBA

Further genes annotated to more specific terms (2):
Hspa8, Laptm5
